Organism: Homo sapiens
Source: Harmonizome dataset TargetScan Predicted Nonconserved microRNA Targets
Set type: microRNA
Association: target gene-microRNA associations predicted using nonconserved miRNA seed sequences
Measurement: association by computational motif search

Genes (282):
BDP1 PCDHB6 PALB2 RYK ZKSCAN5 MPZL2 LILRA6 SMC5 PTAR1 HSD17B11 CDS1 ULBP1 CTR9 NDUFC2 TRIM4 LSM7 TPH2 GADL1 ELOVL6 SLC44A5 ZC2HC1A DLAT HGF TDRD10 SLAIN2
CNKSR3 RGPD6 SERPINB13 RGPD3 RGPD4 RGPD8 SLC33A1 NDUFA5 SLC39A2 PLA2G4A RGPD5 NDC1 AIPL1 THBS2 LEPROTL1 SLC60A1 SMLR1 TMOD1 HTR3A CNOT7 TSPAN6 WEE1 AHSG RAB1A LRRC40
IDI1 MED28 TTC39C DSC3 MOCS1 HMGCLL1 UNC45B PDK3 XK RASSF2 DDHD1 ENSA TRPA1 CDC25A ZNF320 TXNDC16 NEK1 CEP120 DCAF12L2 PGRMC2 SON ZNF248 EPPIN-WFDC6 PRKAA2 ZNF300
DDX47 EIF4EBP1 LINC02915 ARMCX3 LUZP2 ARRDC4 BAAT KRT80 MAP4K5 JMJD1C PAPOLB UBE2V2 TTC33 GALNT4 PROSER1 AOC3 SELPLG REG4 PLEKHF2 EDN3 ZNF709 FBXO48 UBE3C POC1B-GALNT4 KLF8
ENTPD7 AFAP1L1 CCNT2 TTL STK33 CFTR BOD1L1 TMEM65 ITM2A TMIGD1 GNAQ TIGD6 NDUFS1 CTXN3 THAP2 BAG2 RPL10 CLOCK ALS2 PRR23C OR7D2 EPB41L4B OAS2 SIRT1 MYBL1
SH3D19 LPAR1 HHEX FRG2C OLFM3 ZNF347 SELENOK TAF11 KAT14 ACER2 ABCA10 SMARCB1 HILPDA FZD2 BLOC1S2 EPB41L5 RIOX2 CORO2A WDR12 EIF5AL1 IQGAP1 TLR10 RGMB PKP2 GEMIN5
LCP1 SNX18 ZNF791 DMRT1 SLC2A12 LUZP1 RALGAPA2 GBP4 SACK1D AMMECR1L ABCG2 DGKB IL4R CLNS1A DIP2A CDC42SE1 RUFY3 TPST1 CCR5 CMPK2 TRAPPC13 ZCCHC10 RBPJ FUNDC2 ZNF41
RPL31 NCKAP1 TPT1 CEP162 CNOT6L SLC7A6 SLC38A2 KNL1 COG5 INSIG1 SP4 S100A2 CDC20B ACAT2 UBE2L6 NDFIP2 KLLN GTPBP4 MYH15 DUSP18 IER3IP1 PEX13 NFYA ERLEC1 DCTN5
AIRIM MS4A12 SIMC1 GDA PMAIP1 TBX21 CLTC SELENOS PNP HNRNPU CDCA4 STPG1 GALNTL6 EAF1 ZBTB11 RERG CHMP5 SAP18 APLF LRRC58 UFM1 RAPGEF4 EXOC1 MAP7 IKBIP
RNF169 DENND4C STAT1 PRKAR1A SOCS4 CALD1 RIBC1 HPGD ZHX2 PALS1 RDH10 SETD7 OR6A2 SFMBT1 GSAP LINC03040 RABIF URM1 ABCC9 ZFP37 FIGNL1 GID8 FLJ44635 COMMD5 SLC25A15
SOWAHA NPM3 TXNDC15 MATCAP2 DPH6 NUP43 ZNF37A TMT1A CPSF6 TXNRD1 MME ERCC1 UBTD2 ARHGEF10 SLF1 RBM14 ZDHHC20 FNBP1L ZMAT1 LPAR4 RIPK1 EPS15 ZNF493 ASCL1 SH3BP5
FOXD4L3 SLC46A1 FOXD4L6 MEX3C WFDC5 ACTN2 C1orf185

Gene list: hsa-miR-4714-3p
Link: http://www.targetscan.org/cgi-bin/targetscan/vert_70/targetscan.cgi?mirg=hsa-miR-4714-3p
